Organism: Mus musculus
Source: miEAA, miRWalk GO mature

microRNAs (2):
mmu-miR-136-5p, mmu-miR-15a-5p

microRNA set: GO0033503 hulc complex
